ATF7 (activating transcription factor 7)
Homo sapiens, ChEA3 tissue library, other lower GI

Content: genes co-expressed with the factor in samples of this tissue

Co-expressed genes (299):
ERMAP, FBXW8, SELENON, CTC-281F24.5, PDPR, R3HDM2, RP4-631H13.6, IDS, UNC119B, JAKMIP3, TEX261, CLCN6, ZNF275, BACE1, HNRNPA1P59, PHB1P9, ZNF629, FOXD1, SCN8A, SH3BP5, CASTOR2, SRGAP2, HSPA12A, GRIN2A, HCG9P5,
ANKRD40, MORC2, KIAA1549L, RNF185, PATL1, CSNK2A1, APBA1, HNRNPA1P49, NPIPP1, ZFP92, GPR137B, TBC1D2B, MTND1P11, TNFRSF10D, GALNT2, FOXC1, RP11-274B21.2, ZNF512, C1QTNF9B, RGP1, NBPF3, ELMO2, BAG3, ELOA, MYO1H,
WASHC5, ARL2BP, CDC42EP3, BAHD1, GAPDHS, RP11-384K6.6, SCD, GFOD3P, RP11-10K17.3, DUXAP9, LARP6, ASS1P12, FAM53C, AMMECR1L, UBE2V1, TNFRSF10B, CYP2U1, WASHC2C, ZNRF2P2, EP400, CLSTN2, ST7, TPTE2, SHC3, ANKFY1,
NUTM2D, YTHDF3, CH17-5A7.1, ZFP41, BEND3P3, PDPK2P, TRGV7, TSPEAR, MDC1, BDNF, RP11-723O4.3, MCMDC2, FOXK2, RP11-453E17.3, AC055876.1, RAET1G, CICP16, SLC30A5, LRRC37A16P, CICP4, TNFAIP1, DRAM1, FOXC2, PABPC1L2A, PIP4P2,
KCNIP2, PCGF3, NBPF1, AC093616.4, AC093724.2, RIOX1, MRPS31P4, CTD-2008P7.6, RP11-106M3.2, RPSAP41, OR52V1P, SKOR1, CSPG4P11, STAM, RP11-361M10.3, TBCE, PFN1P6, PTPN21, VPS52, RP13-254B10.1, RP11-611O2.3, TMED7-TICAM2, GPN1, CTD-2575K13.6, MICD,
NUTM2A, KAZN, FBXL19, TMEM184B, RPS21P4, GS1-259H13.13, USP10, USP30, KCTD21, UBAP2L, CSNK1G1, RP11-55J15.2, SPDYE2, SMURF1, GPR176, DBH, JRK, RP13-210D15.9, LRRC37A17P, MYADML2, PCBP2, AC090958.5, CTTNBP2NL, AL078584.1, ZNF337,
PPP1R9B, TANC2, RP11-248C1.3, KIAA1191, SCAMP1, FIGNL2, FMN2, LRRC37A15P, RP11-50E11.2, PDPK1, TCAF2P1, PTCHD3P1, RP11-456N14.6, RP11-576N17.3, KIZ, RP11-266K4.1, EIF4ENIF1, DCP1A, RP11-404P21.9, STAC3, AC011999.1, KCTD16, AF011889.5, ALX3, NUTM2B,
TIRAP, MTHFD1L, MICE, DFFBP1, RP1-283E3.4, STRIP1, KDM4E, ACR, XXBAC-BPG181B23.6, ZRANB1, SLX4, MIPEP, NUP210P3, NBPF8, MGAT2, OR2A1, CERS2, RPS9P1, CD101, BDKRB2, SLC22A31, KLF17P2, CDRT15, RP11-23J9.7, OR52H2P,
ACTN3, SVIL2P, PLGLB2, VPS11, RP11-295P9.13, ZKSCAN2, AC092835.2, C1QTNF9, FAM90A24, H2BP2, FGF11, RP4-614O4.11, AC009120.3, OR8T1P, FAM90A2P, RP11-382B18.5, RP11-265D19.6, RFPL3S, CTC-459F4.6, AC010547.9, LRRC37BP1, CDR1, RP11-241I20.5, COX5BP6, KCNN2,
PGBD4P3, RFPL1, CCDC192, STPG4, IFNWP19, CYP4F30P, RP3-511B24.5, CDK2AP1, AC068279.3, CRTC3, FAM168A, AC007283.4, UBE2Q2P6, MLLT11, RP11-250H24.2, RP11-119D9.4, NFATC3, TMC3, RP11-23J9.6, DDIT4L, SMURF2P1, RP4-777O23.3, SIGLEC17P, DEFB109D, MATN1,
RP11-885B4.2, RP11-335G20.7, HOXA1, RP3-465N24.5, NT5C1B, TMEM98, PCBP2P1, ZBTB32, SEC22B, PIK3R6, MANEAL, AC213203.1, PPP1R2P6, RAB43, PTPN9, OR10Y1P, NUPR2, TRIM39, CDRT15P1, GBGT1, PRIM2, CHRNB2, CTD-2116N17.1, RP11-119J18.1, AC010642.2,
RP11-141C7.2, CICP14, AC007326.1, RP11-144C15.1, RP11-551L14.8, AMZ1, CD99P1, RP11-330M2.4, GOLGA8M, LINC03124, ENPP7P2, CDK5R2, CACNA1S, PFN1P4, RPL23AP1, BMS1P21, UOX, AMPD2, EHBP1, RP11-123K3.4, RP11-402G3.5, RP11-690I21.3, KPNA6, AC005779.2
